TCF25
Homo sapiens, miEAA, NPInter mature

microRNAs (3):
hsa-miR-23b-3p, hsa-miR-877-3p, hsa-miR-23a-3p
